Kinase: KIT (KIT proto-oncogene, receptor tyrosine kinase)
Organism: Homo sapiens
Source: KEA3, Cheng.PPI library
Content: binding partners compiled by Cheng and colleagues

Interacting proteins (61):
- ABL1 (ABL proto-oncogene 1, non-receptor tyrosine kinase)
- BCR (BCR activator of RhoGEF and GTPase)
- BTK (Bruton tyrosine kinase)
- CBL (Cbl proto-oncogene)
- CBLB (Cbl proto-oncogene B)
- CD63 (CD63 molecule)
- CD81 (CD81 molecule)
- CD9 (CD9 molecule)
- CISH (cytokine inducible SH2 containing protein)
- CLTC (clathrin heavy chain)
- CRK (CRK proto-oncogene, adaptor protein)
- CRKL (CRK like proto-oncogene, adaptor protein)
- CSF2RA (colony stimulating factor 2 receptor subunit alpha)
- CSF2RB (colony stimulating factor 2 receptor subunit beta)
- DOK1 (docking protein 1)
- EPOR (erythropoietin receptor)
- FYN (FYN proto-oncogene, Src family tyrosine kinase)
- GRAP (GRB2 related adaptor protein)
- GRAP2 (GRB2 related adaptor protein 2)
- GRB10 (growth factor receptor bound protein 10)
- GRB2 (growth factor receptor bound protein 2)
- GRB7 (growth factor receptor bound protein 7)
- HCK (HCK proto-oncogene, Src family tyrosine kinase)
- INPP5D (inositol polyphosphate-5-phosphatase D)
- JAK2 (Janus kinase 2)
- KITLG (KIT ligand)
- LCK (LCK proto-oncogene, Src family tyrosine kinase)
- LYN (LYN proto-oncogene, Src family tyrosine kinase)
- MATK (megakaryocyte-associated tyrosine kinase)
- MPDZ (multiple PDZ domain crumbs cell polarity complex component)
- PDGFRA (platelet derived growth factor receptor alpha)
- PIK3CG (phosphatidylinositol-4,5-bisphosphate 3-kinase catalytic subunit gamma)
- PIK3R1 (phosphoinositide-3-kinase regulatory subunit 1)
- PIK3R2 (phosphoinositide-3-kinase regulatory subunit 2)
- PLCE1 (phospholipase C epsilon 1)
- PLCG1 (phospholipase C gamma 1)
- PRKCA (protein kinase C alpha)
- PRKCB (protein kinase C beta)
- PTPN11 (protein tyrosine phosphatase non-receptor type 11)
- PTPN6 (protein tyrosine phosphatase non-receptor type 6)
- PTPRJ (protein tyrosine phosphatase receptor type J)
- PTPRO (protein tyrosine phosphatase receptor type O)
- PTPRU (protein tyrosine phosphatase receptor type U)
- RASA1 (RAS p21 protein activator 1)
- RFC1 (replication factor C subunit 1)
- SH2B2 (SH2B adaptor protein 2)
- SH2B3 (SH2B adaptor protein 3)
- SH3KBP1 (SH3 domain containing kinase binding protein 1)
- SIRT1 (sirtuin 1)
- SIRT2 (sirtuin 2)
- SOCS1 (suppressor of cytokine signaling 1)
- SOCS5 (suppressor of cytokine signaling 5)
- SOCS6 (suppressor of cytokine signaling 6)
- SPRED2 (sprouty related EVH1 domain containing 2)
- SRC (SRC proto-oncogene, non-receptor tyrosine kinase)
- STAP1 (signal transducing adaptor family member 1)
- STAT1 (signal transducer and activator of transcription 1)
- STAT5A (signal transducer and activator of transcription 5A)
- STAT5B (signal transducer and activator of transcription 5B)
- TEC (tec protein tyrosine kinase)
- YES1 (YES proto-oncogene 1, Src family tyrosine kinase)
